Semnopithecus entellus: curated Gene Ontology annotations
Source: UniProt-GOA
Evidence codes: ISS sequence or structural similarity

C-C chemokine receptor activity (molecular function, GO:0016493)
- CCR5 (C-C chemokine receptor type 5): enables, ISS

NADH dehydrogenase (ubiquinone) activity (molecular function, GO:0008137)
- MT-ND4L (NADH-ubiquinone oxidoreductase chain 4L): enables, ISS

nitrite reductase activity (molecular function, GO:0098809)
- MB (Myoglobin): enables, ISS

oxygen carrier activity (molecular function, GO:0005344)
- MB: enables, ISS

peroxidase activity (molecular function, GO:0004601)
- MB: enables, ISS

receptor antagonist activity (molecular function, GO:0048019)
- ASIP (Agouti-signaling protein): enables, ISS

type 1 melanocortin receptor binding (molecular function, GO:0070996)
- ASIP: enables, ISS

chromosome (cellular component, GO:0005694)
- PRM2 (Protamine-2): located in, ISS

external side of plasma membrane (cellular component, GO:0009897)
- CCR5: located in, ISS

extracellular region (cellular component, GO:0005576)
- ASIP: located in, ISS

mitochondrial inner membrane (cellular component, GO:0005743)
- MT-ND4L: located in, ISS

nucleus (cellular component, GO:0005634)
- PRM2: located in, ISS

plasma membrane (cellular component, GO:0005886)
- CCR5: located in, ISS
- MC1R (Melanocyte-stimulating hormone receptor): located in, ISS

respiratory chain complex I (cellular component, GO:0045271)
- MT-ND4L: part of, ISS

sarcoplasm (cellular component, GO:0016528)
- MB: located in, ISS

melanin biosynthetic process (biological process, GO:0042438)
- ASIP: involved in, ISS

negative regulation of adenylate cyclase-activating G protein-coupled receptor signaling pathway (biological process, GO:0106072)
- ASIP: involved in, ISS

removal of superoxide radicals (biological process, GO:0019430)
- MB: involved in, ISS

spermatogenesis (biological process, GO:0007283)
- PRM2: involved in, ISS
